Compound: WL-147424
Species: Homo sapiens
Database: Probes & Drugs

Targets (5):
- GAA (alpha glucosidase): biochemical pActivity 4.9
- KDM4E (lysine demethylase 4E): biochemical pActivity 4.4
- MAPK1 (mitogen-activated protein kinase 1): biochemical pActivity 4.4
- MAPT (microtubule associated protein tau): biochemical pActivity 4.8
- RORC (RAR related orphan receptor C): biochemical pActivity 5.95
